# MyD88 dependent cascade initiated on endosome

Organism: Homo sapiens
Source: Harmonizome dataset Reactome Pathways 2014
Set type: pathway

Genes (88):
AGER, APP, ATF1, ATF2, CDK1, CHUK, CREB1, DHX36, DHX9, DUSP3, DUSP4, DUSP6, DUSP7, ECSIT, ELK1, FOS, HMGB1, IKBKB, IKBKG, IL6, IL6R, IL6ST, IRAK1, IRAK2, IRAK4,
IRF7, JAK1, JAK2, JUN, MAP2K1, MAP2K2, MAP2K3, MAP2K4, MAP2K6, MAP2K7, MAP3K1, MAP3K7, MAPK1, MAPK10, MAPK11, MAPK14, MAPK3, MAPK7, MAPK8, MAPK9, MAPKAPK2, MAPKAPK3, MEF2A, MEF2C, MYD88,
NFKB1, NFKB2, NFKBIA, NFKBIB, NOD1, NOD2, PELI1, PELI2, PELI3, PPP2CA, PPP2CB, PPP2R1A, PPP2R1B, PPP2R5D, PTPN11, RELA, RIPK2, RPS27A, RPS6KA1, RPS6KA2, RPS6KA3, RPS6KA5, S100A12, S100B, SAA1,
TAB1, TAB2, TAB3, TLR7, TLR8, TLR9, TRAF6, TYK2, UBA52, UBB, UBC, UBE2N, UBE2V1

Link: http://www.reactome.org/PathwayBrowser/#/R-HSA-975155
